pyridoxal 5'-phosphate biosynthetic process
Danio rerio, Gene Ontology annotations

The chemical reactions and pathways resulting in the formation of pyridoxal phosphate, pyridoxal phosphorylated at the hydroxymethyl group of C-5, the active form of vitamin B6.

Identifier: GO:0042823
Synonyms: active vitamin B6 biosynthesis; active vitamin B6 biosynthetic process; pyridoxal phosphate anabolism; pyridoxal phosphate biosynthesis; pyridoxal phosphate formation; pyridoxal phosphate synthesis
Parent terms: is a vitamin B6 biosynthetic process; is a pyridoxal 5'-phosphate metabolic process; is a aldehyde biosynthetic process; is a organophosphate biosynthetic process
Child terms with annotated genes: pyridoxal 5'-phosphate salvage (2)
Aspect: biological process
Evidence codes: IBA biological aspect of ancestor

Genes annotated directly (1):
- pnpo (pyridoxamine 5'-phosphate oxidase): involved in, IBA

Further genes annotated to more specific terms (2):
pdxkb, pdxka
